# prostate induction

Organism: Mus musculus
Source: Gene Ontology annotations
Aspect: biological process
Evidence codes: IMP mutant phenotype

The close range interaction of the urogenital sinus mesenchyme and the urogenital sinus epithelium that causes the cells of the urogenital sinus epithelium to change their fates and specify the development of the prostate gland.

Genes annotated directly (1):
- Ar (androgen receptor): acts upstream of or within, IMP (part of androgen receptor signaling pathway; occurs in prostate gland) PMID:17317769

Identifier: GO:0060514
Parent terms: is a organ induction; is a regulation of prostatic bud formation; is a positive regulation of morphogenesis of an epithelium; is a positive regulation of reproductive process
Regulates: positively regulates prostate field specification
